Set: Squamous cell carcinoma of lung
Species: Homo sapiens
Database: Enrichr library DisGeNET
Set type: genes associated with a disease
Resource: https://www.disgenet.org

Genes (282):
ABCB1, ABL2, ACVR1C, AGER, AKT1, ALK, ANKK1, AP2M1, APOM, ATR, AURKC, B2M, BAG4, BCHE, BCL2, BDNF, BIRC6, BMI1, BMP2K, BMP4, BRAF, BRCA2, BRF2, BRK1, BTN3A3,
CA9, CARMIL1, CASP3, CASR, CCAR2, CCND1, CD274, CDKN1A, CDKN2A, CDKN2B-AS1, CHFR, CHL1, CHRNA3, CHRNA4, CHUK, CLCA2, CLDN3, CLPTM1L, CNOT6, COL17A1, COMMD3-BMI1, CREBBP, CSF1, CSF1R, CSF2,
CSNK2A1, CSNK2A2, CTSB, CYP1A1, CYP1A2, CYP2A6, CYP2E1, CYTL1, DBH, DCLK3, DDR1, DDR2, DENND2D, DMRT1, DMRT3, DOCK8, DSG3, DUSP6, E2F1, EGFR, EIF4E, EIF4G1, EML4, ENG, ENO1,
EP300, EPCAM, EPHA2, EPHA3, EPHA5, EPHB3, EPHX1, ERBB2, ERBB4, F2R, FBXW7, FGF1, FGF19, FGF9, FGFR1, FGFR2, FGFR3, FGFR4, FHIT, FOXO3, FRY, FUS, FXR1, FYN, GAB2,
GABPA, GAPDH, GAS7, GATA4, GATA6, GLI1, GMNN, GPC3, GPX6, GRAMD4, GSPT1, GSTM1, GSTP1, GTF2IRD1, GUCY2F, GZMB, HHAT, HIC1, HLA-A, HLA-C, HLA-DMB, HLA-DQA1, HNF1B, HOPX, HPGDS,
HRAS, HTC2, IGF1R, IGF2R, IL6, INPP4B, KCNH1, KEAP1, KRAS, KRT8, KRT81, LCK, LMO3, LOXL2, MALAT1, MAP2K4, MAP3K15, MAP4K3, MAPKAP1, MASP1, MAST4, MBD2, MDM2, MED12, MET,
MIR205, MIR206, MIR20A, MIR21, MIR29A, MIR31, MIR372, MIR375, MIR412, MIR448, MIR9-3, MKS1, MLH1, MMD, MMP9, MPO, MS4A3, MSH2, MSR1, MTX1, MUC22, MYC, MYLK4, MYO18B, NEK10,
NFE2L2, NFKBIA, NFYC, NME1, NME1-NME2, NME2, NOCT, NOTCH1, NPAS3, OGG1, P2RY1, P2RY12, PARN, PAX7, PDGFRB, PDPN, PDS5B, PEG10, PGBD1, PIAS3, PIK3CA, PIK3CB, PIK3CD, PIK3CG, PLAU,
PLG, PLK1, PPP6C, PRDM5, PRKCI, PRKDC, PROM1, PTEN, PTHLH, PTK2, PTPN11, PTPN13, PTPRA, RAD18, RAD51B, RAD52, RALY, RARB, RET, REXO4, RIOX2, SACK1B, SCGN, SERPINB3, SERPINB5,
SERPINE1, SERPING1, SFTPB, SGSM3, SIAH2, SIRT1, SLC22A3, SLC2A2, SNHG1, SOCS6, SOX2, SOX4, SRPK1, SRPK2, SRSF1, SRSF2, SST, STAT1, STAT3, STK11, STXBP4, TACC3, TERT, TFAM, TGFBI,
TGFBR2, TIA1, TIAL1, TNF, TNFSF10, TNXB, TP53, TP63, TPSG1, TPX2, TRIM24, TRIM26, TTN, TUBA1C, TUSC2, TYMS, USP7, VARS2, VEGFA, VIM, WASF2, WNK1, WNK3, XRCC1, XRCC3,
YAP1, YY1AP1, ZEB1, ZMAT3, ZNF322, ZNF623, ZSCAN12
